cardiac muscle cell fate commitment (GO:0060923)
Rattus norvegicus, miEAA, GO Annotations indirect mature

microRNAs (7):
- rno-miR-30b-5p
- rno-miR-30e-5p
- rno-miR-290
- rno-miR-382-5p
- rno-miR-130a-3p
- rno-miR-30c-5p
- rno-miR-30a-5p
